Ferroptosis drivers, FerrDb: gene and evidence
Organism: Homo sapiens
Each line gives the evidence, then the gene.

Adding IL-17A significantly increased ferroptosis within human bronchial epithelial cells (BEAS-2B) [IL17A inhibits (xCT/GSH/GPX4), (xCT/GSH/GPX4) inhibits Ferroptosis; validated; PMID 38035662] -> IL17A
DHODH inhibition suppressed ferroptosis in SOD2 depleted cells [DHODH promotes Ferroptosis; validated; PMID 36737723] -> DHODH
mPGES-2 regulates p53 expression via heme to aggravate ferroptosis induced by cisplatin in HK-2 cells [PTGES2 promotes p53, p53 inhibits SLC7A11, SLC7A11 promotes GPX4, GPX4 inhibits Ferroptosis; validated; PMID 37907523] -> PTGES2
Knockdown of circ-STC2 promoted the cell viability and inhibited the ferroptosis of the NPCs [circ-STC2 inhibits miR-486, miR-486 inhibits TFR2, TFR2 promotes Ferroptosis; validated; PMID 37480032] -> circ-STC2
LncRNA OTUD6B-AS1 overexpression promoted GPX4-mediated ferroptosis to suppress radioresistance in colorectal cancer [OTUD6B-AS1 promotes TRIM16, TRIM16 promotes Ferroptosis; validated; PMID 37184781] -> OTUD6B-AS1
TRIM16 knockdown reduced ferroptosis and increased radioresistance [TRIM16 promotes Ferroptosis; validated; PMID 37184781] -> TRIM16
More importantly, our in vitro studies demonstrated that cisplatin-induced HK-2 cell ferroptosis death was attenuated by P66Shc siRNA, while the expression of P66Shc was not affected by the ferroptosis inhibitor Fer-1, which further confirmed that P66Shc was an up_x0002_stream regulator of ferroptosis [P66Shc promotes Ferroptosis; validated; PMID 35986536] -> P66Shc
Taken together, these findings demonstrate that inhibition of VDAC1 alleviates mitochondrial dysfunction and ferroptosis in AD neurons by activating AMPK/mTOR and Wnt/β-catenin [VDAC1 inhibits (AMPK/mTOR), (AMPK/mTOR) inhibits Ferroptosis, VDAC1 inhibits (Wnt/β-catenin), (Wnt/β-catenin) inhibits Ferroptosis; validated; PMID 36816741] -> VDAC1
Upregulation of SLAMF8 aggravates ischemia/reperfusion-induced ferroptosis and injury in cardiomyocyte [SLAMF8 promotes (TLR4/NOX4), (TLR4/NOX4) promotes Ferroptosis; validated; PMID 38158136] -> SLAMF8
Taken together, the results suggest that KLF11 promotes FINs-induced ferroptosis, inhibits cell proliferation, and enhances the chemotherapeutic agent’s responsibility in LUAD [KLF11 inhibits GPX4, GPX4 inhibits Ferroptosis; validated; PMID 37248295] -> KLF11
Taken together, SOX10 contributed to ferroptosis of hippocampal neurons after ICH via increasing miR-29a-3p to limit ACSL4 transcription [SOX10 inhibits miR-29a-3p, miR-29a-3p inhibits ACSL4, ACSL4 promotes Ferroptosis; validated; PMID 36919939] -> SOX10
Therefore, it can be inferred that the MAT1A suppresses HCC activity mainly by inducing ferroptosis [MAT1A promotes IFN-γ, IFN-γ promotes Ferroptosis; validated; PMID 37230466] -> MAT1A
Thus, DDX5 deficiency promotes HCC cell survival to sorafenib through ferroptosis escape by induction of DVL1 and activation of Wnt/β-catenin signaling [DDX5 inhibits Wnt, Wnt promotes β-catenin, β-catenin inhibits Ferroptosis, DDX5 inhibits DVL1, DVL1 inhibits Ferroptosis; validated; PMID 38036507] -> DDX5
TRIM44 silence in cardiomyocytes suppresses cell ferroptosis [TRIM44 promotes NOX4, NOX4 promotes Ferroptosis; validated; PMID 37119283] -> TRIM44
SLC27A5 overexpression overcomes the resistance of HCC-SR cells towards sorafenib by inducing ferroptosis [SLC27A5 inhibits NRF2, NRF2 promotes GSR, GSR inhibits Ferroptosis; validated; PMID 36635256] -> SLC27A5
In HCC cells overexpressing PP2A-B55β, it was found that PP2A-B55β directly interacted with mitochondrial GPX4 and promoted Sora-induced ferroptosis in HCC [PPP2R2B inhibits GPX4, GPX4 promotes p53, p53 inhibits Ferroptosis; validated; PMID 37554285] -> PPP2R2B
Moreover, miR-124-3p mimics promoted cancer cell ferroptosis by downregulating NRF2 through directly targeting 3'-UTR region of NRF2, confirming a role for miR-124-3p in regulating PPI-induced ferroptosis [MIR124-1 inhibits NRF2, NRF2 inhibits Ferroptosis; validated; PMID 38027010] -> MIR124-1
Moreover, miR-124-3p mimics promoted cancer cell ferroptosis by downregulating NRF2 through directly targeting 3'-UTR region of NRF2, confirming a role for miR-124-3p in regulating PPI-induced ferroptosis [MIR124-2 inhibits NRF2, NRF2 inhibits Ferroptosis; validated; PMID 38027010] -> MIR124-2
Moreover, miR-124-3p mimics promoted cancer cell ferroptosis by downregulating NRF2 through directly targeting 3'-UTR region of NRF2, confirming a role for miR-124-3p in regulating PPI-induced ferroptosis [MIR124-3 inhibits NRF2, NRF2 inhibits Ferroptosis; validated; PMID 38027010] -> MIR124-3
PIAS3 promotes ferroptosis by regulating TXNIP via TGF-β signaling pathway in hepatocellular carcinoma [PIAS3 promotes TGF-β, TGF-β promotes TXNIP, TXNIP promotes Ferroptosis; validated; PMID 37689128] -> PIAS3
miR-612 Enhances RSL3-Induced Ferroptosis in HCC Cells [MIR612 promotes HADHA, HADHA promotes Ferroptosis; validated; PMID 38084209] -> MIR612
N6-methyladenosine (m6A) reader YTHDF2 accelerates endothelial cells ferroptosis in cerebrovascular atherosclerosis [YTHDF2 inhibits SLC7A11, SLC7A11 inhibits Ferroptosis; validated; PMID 37792239] Silencing YTHDF2 represses erastin-induced cardiomyocyte ferroptosis [YTHDF2 inhibits SLC7A11, SLC7A11 inhibits Ferroptosis; validated; PMID 37548549] Furthermore, YTHDF2 expression was found to be dramatically upregulated in the HF models, and the inhibition of YTHDF2 attenuated HF, as well as ferroptosis [YTHDF2 promotes ACSL4, ACSL4 promotes Ferroptosis; validated; PMID 39716886] -> YTHDF2
HP1 induces ferroptosis of renal tubular epithelial cells through NRF2 pathway in diabetic nephropathy [CBX5 inhibits NRF2, NRF2 inhibits Ferroptosis; validated; PMID 37589000] -> CBX5
Deletion of cardiac Snx3 attenuated Dox-induced cardiomyopathy by inhibition of ferroptosis in mouse model [SNX3 promotes TFRC, TFRC promotes Ferroptosis; validated; PMID 38045054] Molecular analysis revealed the activation of GPX4-mediated ferroptosis by doxorubicin, whereas loss of SNX3 prevented the initiation of GPX4-dependent ferroptosis [SNX3 inhibits GPX4, GPX4 inhibits Ferroptosis; validated; PMID 39006843] -> SNX3
CD36 promotes tubular ferroptosis by regulating the ubiquitination of FSP1 in acute kidney injury [CD36 inhibits FSP1, FSP1 inhibits Ferroptosis; validated; PMID 37588197] Mechanistically, CD36 was elevated in CD4+ T cells, whose blockade effectively alleviated palmitic acid-induced ferroptosis and CD4+ T cell hypofunction [CD36 promotes Ferroptosis; validated; PMID 39266539] CD36−/− DNT have reduced ferroptosis and improved immune regulation against MASLD [CD36 promotes Ferroptosis; validated; PMID 39743040] -> CD36
